Organism: Mus musculus
Source: Alliance of Genome Resources disease annotations
Evidence codes: IEA electronic annotation

Associated genes (1):
- Krt9 (keratin 9): implicated via orthology, IEA based on KRT9 (Hsa)

Disease: epidermolytic palmoplantar keratoderma 1
An epidermolytic palmoplantar keratoderma that has material basis in heterozygous mutation in the KRT9 gene on chromosome 17q12.2.
Identifier: DOID:0070552
Synonyms: epidermolytic palmoplantar keratoderma, Vorner type; Epidermolytic Palmoplantar Keratoderma, with Knuckle Pads; EPPK1; KRT9-RELATED DISORDER; palmoplantar keratoderma, Vorner type
Parent terms: is a autosomal dominant disease; is a epidermolytic palmoplantar keratoderma
